Gene set: OR3A2
Species: Homo sapiens
Database: Harmonizome dataset Pathway Commons Protein-Protein Interactions
Description: olfactory receptor, family 3, subfamily A, member 2. Olfactory receptors interact with odorant molecules in the nose, to initiate a neuronal response that triggers the perception of a smell. The olfactory receptor proteins are members of a large family of G-protein-coupled receptors (GPCR) arising from single coding-exon genes. Olfactory receptors share a 7-transmembrane domain structure with many neurotransmitter and hormone receptors and are responsible for the recognition and G protein-mediated transduction of odorant signals. The olfactory receptor gene family is the largest in the genome. The nomenclature assigned to the olfactory receptor genes and proteins for this organism is independent of other organisms. [provided by RefSeq, Jul 2008] (NCBI Entrez Gene Database, 4995)
Link: http://www.ncbi.nlm.nih.gov/gene/4995
Set type: interacting protein
Association: protein-protein associations from low-throughput or high-throughput protein-protein interaction data
Measurement: association by data aggregation

Genes (127):
- ADRA1B (adrenoceptor alpha 1B)
- AGA (aspartylglucosaminidase)
- AHSG (alpha 2-HS glycoprotein)
- ALB (albumin)
- AMPD3 (adenosine monophosphate deaminase 3)
- AP1M1 (adaptor related protein complex 1 subunit mu 1)
- AP4E1 (adaptor related protein complex 4 subunit epsilon 1)
- APOA1 (apolipoprotein A1)
- APOA2 (apolipoprotein A2)
- APOA4 (apolipoprotein A4)
- APOC1 (apolipoprotein C1)
- APOC2 (apolipoprotein C2)
- APOC3 (apolipoprotein C3)
- APOE (apolipoprotein E)
- ATM (ATM serine/threonine kinase)
- C4A (complement C4A (Chido/Rodgers blood group))
- CABLES1 (Cdk5 and Abl enzyme substrate 1)
- CACNA1I (calcium voltage-gated channel subunit alpha1 I)
- CAMTA1 (calmodulin binding transcription activator 1)
- CDC45 (cell division cycle 45)
- CDCP1 (CUB domain containing protein 1)
- CEP44 (centrosomal protein 44)
- CFB (complement factor B)
- CFD (complement factor D)
- CFH (complement factor H)
- CHKB (choline kinase beta)
- CLCA2 (chloride channel accessory 2)
- CNOT1 (CCR4-NOT transcription complex subunit 1)
- CRB1 (crumbs cell polarity complex component 1)
- CROT (carnitine O-octanoyltransferase)
- CST3 (cystatin C)
- DCD (dermcidin)
- DDB1 (damage specific DNA binding protein 1)
- DERL1 (derlin 1)
- DGKG (diacylglycerol kinase gamma)
- DICER1 (dicer 1, ribonuclease III)
- DMD (dystrophin)
- ETF1 (eukaryotic translation termination factor 1)
- EXOC6 (exocyst complex component 6)
- F2 (coagulation factor II, thrombin)
- F7 (coagulation factor VII)
- FGA (fibrinogen alpha chain)
- FN1 (fibronectin 1)
- GABBR1 (gamma-aminobutyric acid type B receptor subunit 1)
- GARIN5B (golgi associated RAB2 interactor family member 5B)
- GCN1 (GCN1 activator of EIF2AK4)
- GFAP (glial fibrillary acidic protein)
- GJC2 (gap junction protein gamma 2)
- GRAP2 (GRB2 related adaptor protein 2)
- GSN (gelsolin)
- HBA2 (hemoglobin subunit alpha 2)
- HP (haptoglobin)
- HPX (hemopexin)
- IGDCC4 (immunoglobulin superfamily DCC subclass member 4)
- IGHG1 (immunoglobulin heavy constant gamma 1 (G1m marker))
- IGKC (immunoglobulin kappa constant)
- ITGA2 (integrin subunit alpha 2)
- ITGB5 (integrin subunit beta 5)
- ITIH1 (inter-alpha-trypsin inhibitor heavy chain 1)
- JARID2 (jumonji and AT-rich interaction domain containing 2)
- KCNMA1 (potassium calcium-activated channel subfamily M alpha 1)
- KIAA0232 (KIAA0232)
- KLK3 (kallikrein related peptidase 3)
- KRT1 (keratin 1)
- KRT10 (keratin 10)
- KRT13 (keratin 13)
- KRT14 (keratin 14)
- KRT16 (keratin 16)
- KRT5 (keratin 5)
- KRT6A (keratin 6A)
- KRT6B (keratin 6B)
- KRT9 (keratin 9)
- LAT (linker for activation of T cells)
- LDB3 (LIM domain binding 3)
- MIA2 (MIA SH3 domain ER export factor 2)
- MYL4 (myosin light chain 4)
- MYLK3 (myosin light chain kinase 3)
- NCOA3 (nuclear receptor coactivator 3)
- NLRC4 (NLR family CARD domain containing 4)
- NPHS1 (NPHS1 adhesion molecule, nephrin)
- OBSL1 (obscurin like cytoskeletal adaptor 1)
- OR2T6 (olfactory receptor family 2 subfamily T member 6)
- OR8D2 (olfactory receptor family 8 subfamily D member 2)
- PALB2 (partner and localizer of BRCA2)
- PCDH1 (protocadherin 1)
- PCED1B (PC-esterase domain containing 1B)
- PDE4B (phosphodiesterase 4B)
- PDZRN4 (PDZ domain containing ring finger 4)
- PEG3 (paternally expressed 3)
- PF4V1 (platelet factor 4 variant 1)
- PHC3 (polyhomeotic homolog 3)
- PLA2G4F (phospholipase A2 group IVF)
- PLAG1 (PLAG1 zinc finger)
- PPBP (pro-platelet basic protein)
- PRSS3 (serine protease 3)
- PRSS3P2 (PRSS3 pseudogene 2)
- QTRT2 (queuine tRNA-ribosyltransferase accessory subunit 2)
- RANBP2 (RAN binding protein 2)
- RANBP3 (RAN binding protein 3)
- RESF1 (retroelement silencing factor 1)
- RLF (RLF zinc finger)
- RYR2 (ryanodine receptor 2)
- SACS (sacsin molecular chaperone)
- SCAF1 (SR-related CTD associated factor 1)
- SCN5A (sodium voltage-gated channel alpha subunit 5)
- SERPING1 (serpin family G member 1)
- SETX (senataxin)
- SGO2 (shugoshin 2)
- SH3BP5 (SH3 domain binding protein 5)
- SLA2 (Src like adaptor 2)
- SLC1A5 (solute carrier family 1 member 5)
- SLC25A13 (solute carrier family 25 member 13)
- SLC9A8 (solute carrier family 9 member A8)
- SORBS3 (sorbin and SH3 domain containing 3)
- SPAST (spastin)
- SPATA31A7 (SPATA31 subfamily A member 7)
- ST13 (ST13 Hsp70 interacting protein)
- THRAP3 (thyroid hormone receptor associated protein 3)
- TIAM1 (TIAM Rac1 associated GEF 1)
- TLN2 (talin 2)
- TRAPPC11 (trafficking protein particle complex subunit 11)
- TSC22D1 (TSC22 domain family member 1)
- TTN (titin)
- TTPAL (alpha tocopherol transfer protein like)
- TTR (transthyretin)
- ZNF232 (zinc finger protein 232)
- ZNF292 (zinc finger protein 292)
